ZBTB49 (zinc finger and BTB domain containing 49)
Homo sapiens, ChEA3 tissue library, brain

Content: genes co-expressed with the factor in samples of this tissue

Co-expressed genes (300):
FAM9B, RPL17P12, NDUFB4P5, RP11-1281K21.3, AC072061.2, RP11-463C8.5, CH17-184J24.1, TEKT5, RPL35P8, RPL29P23, TVP23BP1, UBL5P2, PRELID1P4, MOS, RP11-310H4.6, RP11-39E3.5, EEF1B2P5, CTD-2262B20.1, RBISP1, TCEA1P3, HMGB1P46, WI2-2334D6.1, RP11-321A17.3, RPS4XP10, CYCSP52,
PABPN1L, MARK2P10, H3-3B, ZNF836, OR10AE3P, CTD-2666L21.1, LDHAP1, SNX18P2, RP11-397G5.2, SRMS, HTR3C, TBC1D3B, RP11-643G16.3, EYS, AOC1, AC005237.2, RP11-622C24.1, ZNF98, OSGEP, BRCC3P1, AC018693.5, WDR82P2, CDC27P2, FGFR3P5, RP11-753G20.2,
RPL12P26, RP11-130N24.2, GPR119, RP5-967N21.7, ZNF627, TOB1, HSPE1P7, ASB9P1, ZNF433, RPS3AP23, KBTBD4, SDR42E2, PNPO, RP11-598O8.1, CFHR4, PAPOLG, NHEJ1, RP11-356M17.1, SLC52A1, OR2L13, ETF1P3, DPPA2P2, RP11-820I16.2, TBC1D26, BICD1,
RP11-386M24.5, KRT8P25, RP11-17E4.1, NR2E1, UHRF2, LINC00933, NSMCE1, RP11-356I18.1, AC010646.3, CTC-412M14.6, LGR5, ZC3H12C, GPATCH11P1, CTB-14A14.1, RPL17P45, MBLAC2, SLC2A12, ZFP69B, TMEM79, XXBAC-BPG32J3.20, RP11-670N15.2, OR13C5, ALMS1, NFIB, ACTG1P19,
DMRT3, MST1L, RIMKLB, PRDM2, NPM1P11, RFLNA, CEP170, ALPK1, AC005019.2, ARRDC3, EIF2B5, ATXN7L1, NCOA5, NAA16, RP11-432M8.2, RP11-613F22.6, COMMD3-BMI1, SLC16A9, COP1P1, RP11-687F6.4, EPHA7, RPL23AP71, CTD-2036J7.1, RP1-168P16.3, STARD6,
RPS20P23, OR56A5, KRT26, QSER1, AC002429.5, AC073135.8, CICP6, CTD-2195M18.2, RPS29P2, SPEN, CLTRN, ELOCP23, STMN1, SLC26A5, PLGLB2, CTD-2538A21.1, TGM5, ACMSD, OTOP1, TRAV12-2, ZNF518B, CDKN2AIP, LDAH, TMEM236, RP11-119H12.3,
RP11-598P20.5, PPIAP1, RP11-108F13.2, PIK3C2B, CD46, THUMPD3, HMGN1P3, RP11-97O12.3, BECN2, RP11-665C16.1, DPPA3, OR10J2P, LEUTX, ZIM3, EIF4BP6, AC024082.3, GTF2H2C, RP11-216N21.1, RBM39, MTOR, GAB3, COP1, PPHLN1, HECA, SACK1H,
AMD1P3, LDHB, RP11-49G2.4, USP7, DEFB108B, KANSL1, ACAT1, RAET1K, OR5AP2, RP11-457D20.2, SAGE4P, CLK2, IPO9, ST6GALNAC2, POLR2B, RP11-816B4.1, RP11-16E23.4, CTC-523E23.9, ITCH, USP22, RP11-302F12.1, ARHGEF38, NFIA, MLH1, DENND1C,
CTD-2516K3.3, RPSAP59, TULP2, MBD4, SMG1P6, ZNF528, CASTOR1, AKAP13, RPL21P2, RP11-69M1.4, RP11-408E5.6, RP11-713C19.2, SPICE1, VEGFC, GDPD4, MARK2P12, GS1-114I9.3, RPL7P27, KLHL31, HOXC13, ESR2, EHBP1, FDFT1, TFAP2A, LDLR,
ANKRD36BP1, GAPDHP14, ARID2, LHFPL7, ZNF829, MTND1P2, OFD1P17, RNF138, GULOP, KHSRPP1, SUPT16H, MBTPS1, RPS6KB1, PCDH11X, RP11-62J1.3, XPR1, TBC1D23, AP3B1, RP11-709P2.1, CCSER1, AKR1B15, AGGF1P3, MSL2, MOGAT3, AL023806.1,
MTND4LP24, GULP1, RP11-91P24.3, CHTF18, ANGPTL5, CREB5, GMEB1, GRIP2, RP11-113K21.1, LYL1, CTD-2192J16.20, ST6GALNAC1, KDM5B, PGAM1P5, GABPA, KDM3B, CTC-260E6.2, FIGNL1, TRIM26, RPL23AP94, NHERF4, SNX11, AC083863.5, RP11-393N4.1, RP11-74K11.1,
VSIG10, C1orf141, EPB41L5, RRN3P1, NHLRC2, PNPLA4, RP11-252A24.2, CHSY1, OSBPL8, OR6L1P, AC090958.5, TCF4, RPL21P109, CLPSL2, FAM86C1P, HNRNPA0, C2CD4A, POTEH, OGA, MAGED2, FOXG1, GYS1, RP11-401G5.1, OR7E36P, FNBP1L
